Gene list: COLO 201
Species: Homo sapiens
Database: Enrichr library DepMap CRISPR GeneDependency CellLines 2023
Set type: genes whose CRISPR knockout reduces the fitness of a cancer cell line
Resource: https://depmap.org/

Genes (341):
TOR2A, ATP2B1, UQCRB, DUSP4, PPP6R3, DPH1, PRAMEF20, H3-4, PAXIP1, STRIP1, PMM2, FRS3, IQGAP1, AK2, CNOT9, PRCC, FDX1, SOX9, COG4, KRTAP19-3, KLF5, VPS53, C18ORF21, DHODH, ARID1A,
SUZ12, MED24, OR1E2, INS, UMPS, DNAJC21, BRK1, ADAT3, GOLGA6B, COIL, SLC39A10, RBM33, CTC1, TADA2B, MT1G, ISCA1, RELA, WDR48, MICOS10, ATIC, NDUFB8, DNAJB6, TEDC2, MYB, MTA2,
KRAS, CTAGE9, MED19, NCKAP1, WDR26, PDCD6, TCF7, PCNX3, GATAD2A, CAB39, DPM2, PHF12, CXCL1, ODR4, CDC25B, ZNF236, ADSS2, CAD, IFITM2, ANKRD52, SCYL1, POT1, NUP37, ZNF468, EP300,
DLD, SINHCAF, E2F1, MMACHC, NSMCE2, MAEA, EIF5B, RGP1, SIGLEC11, RABIF, PC, UAP1, CDK5RAP3, DEFB129, GLRX5, DET1, TAF11, KRTAP5-3, BTBD9, TMEM167A, ZRANB2, SLC38A12, FAM50A, UFC1, RBSN,
FRG2C, LLGL2, AIFM1, ENO1, PRAMEF18, HMGN1, ZNF91, SFTA2, KPNA6, TAF1D, BCS1L, TSC2, CCNC, KIF14, COX5B, NAMPT, MKRN1, GLMN, EPOP, STAG2, RAB6A, INTS14, SLC2A1, MTR, EIF5AL1,
KMT2B, SLC20A1, CEND1, SLC3A2, DROSHA, IGF1R, MEAF6, LARP1, KLHL11, LAGE3, POGZ, PTTG1, KCTD10, PNISR, XAGE3, VCF2, UFL1, TMEM201, VPS4B, TAF13, VMA21, C6orf132, H2AC7, MGAT1, LGALS7B,
TEN1, TADA1, MED7, FOXP4, SAMD4B, TAF6L, SOWAHC, GRHL2, ENDOG, MED13, INTS13, MYBL2, HEATR3, IPPK, SLC16A3, TMEM41B, IMMT, LCE1B, SLC38A2, DHX29, CPNE7, CTRB2, AQP7, PPCS, IST1,
WDR86, SREK1, H4C7, RAB7A, SETDB1, MED10, SNRNP48, SDHAF2, NDUFA2, CYC1, TRIT1, FPGS, TIPRL, SLC4A7, OR6C6, SLC25A26, CACNB3, RCOR1, PRDM10, MIOS, UFM1, TSEN34, IMPDH2, SUPT20H, YME1L1,
NPEPPS, KAT7, SLC7A1, PPP6C, PRPF39, UBA6, UBA5, CYB5R4, TTC7A, RBM12, KMT2D, AMY2A, AQP12B, ARHGEF5, COP1, C1QTNF1, ZNF658, DLST, OR1D5, DICER1, NAA30, INTS10, SLC25A22, NSMCE1, UBIAD1,
PPY, FASN, NDUFA13, THAP12, HNRNPA1, WDR73, OR4D2, CIAO2A, MAP2K1, GCSH, GUCA2A, SP1, HES6, PEX39, PIK3R4, ARPC2, FLII, TADA3, CAMLG, VPS4A, MRPS35, CEP350, NFE2L3, ITPK1, SVBP,
NDUFA6, STK40, SDHA, EXOC8, H1-2, GOLGA8N, NPB, KAT2A, UBE2Z, CLCC1, CTBP2, PLEKHM1, IRF2BP2, TPRKB, NACA2, USE1, MT2A, CEP43, RRP36, PDCD6IP, CHRNG, MRPS15, C1QTNF9B, NME2, OR10A4,
NIBAN2, NUDT16L1, CARM1, ATXN7L3, DDA1, PIK3CA, KPNA2, GART, DPH2, JMJD6, CMIP, MBTPS2, ZDHHC18, SDHB, TREML1, ZMYND8, H2AC25, MTHFD1, EFR3A, SGK1, FOXA2, GGTLC1, RTTN, BICRAL, GJA3,
RRAGC, INTS15, NAA35, PYURF, HDAC4, NCR2, MUC20, CIT, BRAF, MCCD1, TIMM8A, RAB10, MRPL51, GET1, TUBE1, HLA-C, TAF5L, TREML2, KRTAP5-1, KLHDC8A, TOX4, DDX1, SLC1A5, OR8A1, OR4N2,
MIMS1, TRIM61, ELAVL1, LIAS, PFAS, TCF7L2, BET1, LCMT1, WASF2, IRS2, ORC3, CTNNB1, RPIA, CRAMP1, LSM12, ASCL2
